GO term: threonine transport
Species: Mus musculus
Database: Gene Ontology annotations
Description: The directed movement of threonine, (2R*,3S*)-2-amino-3-hydroxybutanoic acid, into, out of or within a cell, or between cells, by means of some agent such as a transporter or pore.
Identifier: GO:0015826
Parent terms: is a neutral amino acid transport; is a carboxylic acid transport; is a nitrogen compound transport
Aspect: biological process
Evidence codes: IEA electronic annotation; ISO sequence orthology

Genes annotated directly (1):
- Slc1a4 (solute carrier family 1 (glutamate/neutral amino acid transporter), member 4): involved in, IEA; ISO
